KT 5720
Homo sapiens, Harmonizome dataset CTD Gene-Chemical Interactions

Link: http://ctdbase.org/detail.go?type=chem&acc=C057416
Set type: chemical
Association: gene-chemical associations by manual literature curation
Measurement: association by literature curation

Genes (30):
ABCA1 ABCB1 ADRA1A APP CALCA CARTPT CASP3 CHRM1 CHRM2 CHRM3 CIDEC CSNK2A1 CXCL8 EP300 FGF1 GPER1 GRIN1 HMOX1 IL1B LRP1 MAPK1 MAPK3 NOS1 NPPA NUCB2
PLA2G6 SIRT1 SLC1A2 UCN ZFP36
